connective tissue replacement
Mus musculus, Gene Ontology annotations

The series of events leading to growth of connective tissue when loss of tissues that are incapable of regeneration occurs, or when fibrinous exudate cannot be adequately cleared.

Identifier: GO:0097709
Parent terms: is a tissue remodeling
Child terms with annotated genes: connective tissue replacement involved in inflammatory response wound healing (10)
Aspect: biological process
Evidence codes: IDA direct assay; IMP mutant phenotype

Genes annotated directly (9):
- Abcg2 (ATP binding cassette subfamily G member 2 (Junior blood group)): acts upstream of or within, IDA (occurs in interstitial cell) PMID:25122876
- BC004004 (cDNA sequence BC004004): acts upstream of or within, IMP PMID:35820707
- Eva1a (eva-1 homolog A, regulator of programmed cell death): acts upstream of or within, IMP PMID:28151473
- Fabp1 (fatty acid binding protein 1, liver): acts upstream of or within, IMP (occurs in liver) PMID:23401290; IMP (part of response to food) PMID:30576225; IMP (part of response to tetrachloromethane) PMID:30576225
- Fam114a1 (family with sequence similarity 114, member A1): acts upstream of or within, IMP PMID:35671117
- Fkrp (fukutin related protein): acts upstream of or within, IMP PMID:26574668; IMP PMID:27711214; IMP PMID:29571322; IMP PMID:29625576; 1 more
- Tsc2 (TSC complex subunit 2): acts upstream of or within, IMP PMID:31461347
- Ugt1a1 (UDP glucuronosyltransferase 1 family, polypeptide A1): acts upstream of or within, IMP (occurs in liver) PMID:33961837
- Umod (uromodulin): acts upstream of or within, IMP PMID:28785050; IMP PMID:29145399

Further genes annotated to more specific terms (9):
Filip1l Il1a Hif1a Timp1 Clec10a F2r Lrrc25 Ccdc92 Cytl1
